GO term: response to iron ion
Species: Macaca mulatta
Database: Gene Ontology annotations
Description: Any process that results in a change in state or activity of a cell or an organism (in terms of movement, secretion, enzyme production, gene expression, etc.) as a result of an iron ion stimulus.
Identifier: GO:0010039
Synonyms: response to iron
Parent terms: is a response to metal ion
Child terms with annotated genes: response to iron(II) ion (2); cellular response to iron ion (6)
Aspect: biological process
Evidence codes: IEA electronic annotation

Genes annotated directly: involved in, IEA (7):
BCL2, FXN, HAMP, HFE, HIF1A, SLC11A2, TFR2

Further genes annotated to more specific terms (6):
ACO1 B2M BMP6 SLC25A39 SNCA TF
